Disorders of Developmental Biology
Homo sapiens, Harmonizome dataset Reactome Pathways 2024

Link: https://reactome.org/PathwayBrowser/#/R-HSA-9675151
Set type: pathway
Association: protein-pathway associations from curated pathways
Measurement: association by literature curation

Genes (13):
GPS2, TBL1X, SIN3A, TBL1XR1, CALM1, NCOR2, CAMK4, PRKACA, MECP2, HDAC3, HDAC1, NCOR1, BDNF
